# Phelan-McDermid syndrome

Organism: Danio rerio
Source: Alliance of Genome Resources disease annotations
Evidence codes: IEA electronic annotation

A chromosomal deletion syndrome that has material basis in a deletion, translocation, ring chromosome formation or other structural change of the terminal end of chromosome 22 in the 22q13 region or a disease-causing mutation of the SHANK3 gene and that is characterized by neonatal hypotonia, absent to severely delayed speech, global developmental delay, and minor dysmorphic facial features. Most cases of 22q13.3 deletion syndrome are not inherited with 20% of cases (autosomal dominant) inherited from a parent. The deletion occurs most often as a random event during the formation of reproductive cells (eggs or sperm) or in early fetal development.

Associated genes (3):
- shank3b (SH3 and multiple ankyrin repeat domains 3b): implicated via orthology, IEA based on SHANK3 (Hsa), Shank3 (Mmu), Shank3 (Rno)
- tcf20 (transcription factor 20): implicated via orthology, IEA based on Tcf20 (Mmu)
- shank3a (SH3 and multiple ankyrin repeat domains 3a): implicated via orthology, IEA based on SHANK3 (Hsa), Shank3 (Mmu), Shank3 (Rno)

Identifier: DOID:0080354
Synonyms: 22q13.3 deletion syndrome; 22q13 deletion syndrome; chromosome 22q13.3 deletion syndrome; monosomy 22q13; monosomy 22q13 syndrome; PHMDS
Parent terms: is a chromosomal deletion syndrome
